taurine metabolic process
Xenopus laevis, Gene Ontology annotations

The chemical reactions and pathways involving taurine (2-aminoethanesulfonic acid), a sulphur-containing amino acid derivative important in the metabolism of fats.

Identifier: GO:0019530
Synonyms: taurine metabolism
Parent terms: is a alkanesulfonate metabolic process
Child terms with annotated genes: taurine biosynthetic process (2)
Aspect: biological process
Evidence codes: ISS sequence or structural similarity

Genes annotated directly (1):
- pter.L (phosphotriesterase related L homeolog): acts upstream of or within, ISS

Further genes annotated to more specific terms (2):
cdo1.L, cdo1.S
